Structure: crossvein
Species: Drosophila melanogaster
Database: Alliance of Genome Resources curated wild-type expression
Description: A short wing vein that runs anterior-posterior, joining two longitudinal wing veins (Stark et al., 1999). It lacks underlying tracheae and its formation requires a different set of genes to longitudinal veins (Stark et al., 1999).
Identifier: FBbt:00004765
Synonyms: cross-vein
Parent terms: is a wing vein
Child terms with annotated genes: anterior crossvein (6); posterior crossvein (5)

Genes expressed here (8):
- cv-2 (crossveinless 2): (pupal stage P6, in situ reporter) PMID:10952893; (pupal stage P6, RNA in situ) PMID:10952893
- cv-c (crossveinless c): (pupal stage P6, RNA in situ) PMID:23555308
- rho (rhomboid): (pupal stage, RNA in situ) PMID:8504935; (pupal stage P6, in situ reporter) PMID:10952893
- aos (argos): (pupal stage P6, in situ reporter) PMID:10952893
- dpp (decapentaplegic): (pupal stage P6, in situ reporter) PMID:18093579; (pupal stage P7, in situ reporter) PMID:18093579
- Mad (Mothers against dpp): (pupal stage P6, immunohistochemistry) PMID:10952893; (pupal stage P7, immunohistochemistry) PMID:10952893
- rl (rolled): (pupal stage P6, immunohistochemistry) PMID:10952893
- bs (blistered): (pupal stage P6, immunohistochemistry) PMID:10952893

Further genes annotated to more specific terms (4):
- wg (wingless)
- neur (neuralized)
- sc (scute)
- Delta (delta)
